# cadmium ion binding (GO:0046870)

Organism: Homo sapiens
Source: miEAA, GO Annotations indirect mature

microRNAs (121):
- hsa-let-7a-5p
- hsa-let-7b-5p
- hsa-let-7c-5p
- hsa-let-7d-5p
- hsa-let-7e-5p
- hsa-let-7f-5p
- hsa-let-7g-5p
- hsa-let-7i-5p
- hsa-miR-101-3p
- hsa-miR-10a-5p
- hsa-miR-10b-5p
- hsa-miR-122-5p
- hsa-miR-1273h-5p
- hsa-miR-1285-3p
- hsa-miR-143-3p
- hsa-miR-146a-5p
- hsa-miR-147a
- hsa-miR-149-3p
- hsa-miR-1537-3p
- hsa-miR-155-5p
- hsa-miR-16-5p
- hsa-miR-1827
- hsa-miR-196a-3p
- hsa-miR-200c-3p
- hsa-miR-200c-5p
- hsa-miR-203b-3p
- hsa-miR-218-5p
- hsa-miR-24-3p
- hsa-miR-30b-3p
- hsa-miR-30c-1-3p
- hsa-miR-30c-2-3p
- hsa-miR-3122
- hsa-miR-3187-5p
- hsa-miR-3190-5p
- hsa-miR-335-3p
- hsa-miR-335-5p
- hsa-miR-339-5p
- hsa-miR-3614-5p
- hsa-miR-3622a-5p
- hsa-miR-3667-5p
- hsa-miR-3689a-3p
- hsa-miR-3689b-3p
- hsa-miR-3689c
- hsa-miR-374b-5p
- hsa-miR-383-5p
- hsa-miR-3911
- hsa-miR-3913-5p
- hsa-miR-3926
- hsa-miR-3927-3p
- hsa-miR-3929
- hsa-miR-423-3p
- hsa-miR-4269
- hsa-miR-4421
- hsa-miR-4451
- hsa-miR-4458
- hsa-miR-4478
- hsa-miR-4500
- hsa-miR-450a-1-3p
- hsa-miR-451b
- hsa-miR-4649-3p
- hsa-miR-4655-5p
- hsa-miR-4696
- hsa-miR-4708-5p
- hsa-miR-4710
- hsa-miR-4725-5p
- hsa-miR-4728-5p
- hsa-miR-4736
- hsa-miR-4770
- hsa-miR-4793-3p
- hsa-miR-484
- hsa-miR-485-5p
- hsa-miR-508-5p
- hsa-miR-5189-5p
- hsa-miR-543
- hsa-miR-548c-3p
- hsa-miR-548s
- hsa-miR-550a-3p
- hsa-miR-5694
- hsa-miR-5699-3p
- hsa-miR-574-5p
- hsa-miR-582-5p
- hsa-miR-6088
- hsa-miR-612
- hsa-miR-644a
- hsa-miR-6500-3p
- hsa-miR-6501-3p
- hsa-miR-6512-3p
- hsa-miR-6513-5p
- hsa-miR-655-5p
- hsa-miR-661
- hsa-miR-665
- hsa-miR-6715b-5p
- hsa-miR-6720-5p
- hsa-miR-6768-5p
- hsa-miR-6771-3p
- hsa-miR-6777-5p
- hsa-miR-6779-5p
- hsa-miR-6780a-5p
- hsa-miR-6785-5p
- hsa-miR-6788-5p
- hsa-miR-6799-5p
- hsa-miR-6808-5p
- hsa-miR-6825-5p
- hsa-miR-6831-5p
- hsa-miR-6849-3p
- hsa-miR-6860
- hsa-miR-6867-5p
- hsa-miR-6883-5p
- hsa-miR-6884-5p
- hsa-miR-6889-5p
- hsa-miR-6893-5p
- hsa-miR-7106-5p
- hsa-miR-7160-5p
- hsa-miR-766-3p
- hsa-miR-7703
- hsa-miR-7855-5p
- hsa-miR-8485
- hsa-miR-887-5p
- hsa-miR-939-3p
- hsa-miR-940
- hsa-miR-98-5p
